# SKOR1 (SKI family transcriptional corepressor 1)

Organism: Homo sapiens
Source: ChEA3 tissue library, lymphatic
Content: genes co-expressed with the factor in samples of this tissue

Co-expressed genes (300):
FAM90A12, RP11-274B21.12, CICP16, NUMA1, ERLEC1P1, RP11-949J7.8, BMP8A, CNIH2, CRAMP1, RP11-106M3.2, ENPP7P2, CTC-281F24.5, IQSEC3, NEURL4, RP11-91K8.4, CROCCP2, BCORP1, RP11-89K11.1, FAM86FP, ATP2A1, HMGN2P28, MAZ, MUC22, ANKRD20A18P, RPL29P23,
TRBV27, ENPP7P14, RP11-551L14.8, RP11-248C1.3, MCRIP2P1, GOLGA2P10, KCP, HCG9P5, ANTXRLP1, AC005154.7, RP11-403F21.4, PPP2R2D, ZNF839, LIAT1, IDSP1, TRAV8-3, MS4A15, DNAJB13, AGAP13P, RP11-6L6.2, SPINK7, AC090958.5, RP3-370M22.8, SFTA3, DFFBP1,
STARD5, NKX2-1, RP11-301M17.1, AC131097.4, TRBV11-1, TRAV8-5, ACSM5P1, CYP4F35P, CXorf49, CXorf49B, KLF17P2, TRBV11-3, RP11-402P6.9, LY6L, RP11-645C24.4, LDC1P, AC092573.2, ANTXRL, CCL27, TRAJ53, RP11-1221G12.2, ANKRD62P1, RHOXF1P1, TRAJ54, MED28P7,
RP11-794P6.2, OR10G2, SSUH2, FAM25A, LAT, GJB4, HAUS5, TG, SPDYE15, RP11-1396O13.1, PRSS3P3, OR3A3, OR7E106P, RP11-157F24.1, LMO7, OR2A4, CA3, AC243587.1, HMGN2P5, CTD-2104P17.1, ADIPOQ, MYCN, TRDJ2, CTD-2575K13.6, RP11-100G15.10,
NFATC3, LGALS17A, LMO7DN, PAGE2B, FAM86HP, FAM238B, RP11-986G18.3, LRRC77P, RP11-141C7.5, KLC2, RP11-404O13.4, RP11-508N22.9, OR10R3P, RP13-726E6.2, PCGF3, TEX21P, IGHVII-44-2, PGAM2, RP11-451G4.2, ZFTA, OFD1P6Y, AL450992.6, OR10R2, RP5-875O13.6, AC007228.8,
KRTAP5-11, RPL7P42, RP11-294C11.3, MLLT11, ZNF337, CSPG4P10, RP11-204M4.2, ZNF512, RP11-69A21.2, OVOL1, RP11-192I24.1, RNASE7, EDC4, ANKFN1, SPDYE18, FAM25BP, AGAP10P, RP11-402P6.13, WEE2, RP11-613H2.1, RP11-384K6.6, KIZ, CHFR, RP11-15B24.3, RP11-643G16.4,
KCNK4, AGAP7P, FAM238A, CALML3, PADI6, RP11-466F5.6, ZNF550, ENPP7P7, SAPCD1, ANOS2P, TTC36, HLA-J, OR5E1P, RP11-392E22.9, RP1-283E3.4, RP11-346J10.2, H1-12P, ZNF154, FGF10, NBPF12, PRIM2, ENPP7P3, C20orf204, UBE2Q2P11, OR3A5P,
RIOX1, ZNF718, AC007389.1, LINC00328-2P, RPSAP41, POM121L9P, TRPM5, ZC3H12B, NLRP3P1, TDH, CDX1, WASHC2FP, GKN3P, MATN1, MDC1, DEFA10P, FGF11, ANXA8L1, CAPN3, FAM53C, ZNF596, TMEM265, DNMT3L, BLID, MUC21,
AC092835.2, AF001550.9, AP002884.2, GAPDHS, RP11-119F19.4, RP11-206L10.8, XXBAC-B33L19.15, RP13-16H11.9, INCA1, MYH7, TINCR, GFOD3P, CCDC179, ZNF137P, CLCA4, PGBD4P3, ANKRD20A7P, NUP210P3, RP6-24A23.6, SLC71A3P, RP11-885B4.2, RP4-533D7.3, CFAP99, OR7E126P, AP000304.12,
MIPEPP3, IGHV3-35, FUT4, SVIL2P, ADAM6, ATP6AP1L, RP11-574K11.31, ADPRHL1, TRAJ42, TRGV4, RP11-81A22.5, FIGNL2, HMGB3P20, HCG22, SUZ12P1, CPHL1P, TBC1D26, OR1R1, CYP4F32P, IRX1, RP11-15H20.8, MBLAC1, TRIM26BP, NBPF11, FAM236A,
RP11-303G3.6, SMURF1, DEFT1P2, THTPA, KIF28P, ENPP7P1, HNRNPCP2, CEP164P1, RP11-123K3.4, AC130709.1, VENTXP6, RASA4DP, CTD-2547E10.6, RP3-465N24.5, OR52V1P, DNAJB8, GLUD1P6, ECEL1P2, MRPS31P5, CDIPTOSP, NCBP2L, C1QTNF3-AMACR, STPG4, TRGV2, RP11-252A24.2,
ZSWIM9, FAM90A2P, RP1-302G2.5, CTD-2313N18.7, LRRC37A17P, RP1-172N19.1, RP11-392E22.5, CCDC33, RP11-274B21.2, RP5-1065J22.4, BAHD1, DPPA2P4, RP11-475I24.9, CDK2, ERICH6, ERVK3-1, CTB-161M19.2, MNT, VIPR2, SPNS1, FAM90A1, GPR61, RP11-815J4.6, C1QTNF9, MAPK15
